Organism: Homo sapiens
Source: Rat Genome Database disease ontology annotations
Evidence codes: EXP inferred from experiment; IAGP association of genotype and phenotype

Genes annotated directly (5):
- FGD4 (FYVE, RhoGEF and PH domain containing 4): IAGP from ClinVar
- GDAP1 (ganglioside induced differentiation associated protein 1): EXP from CTD; IAGP from ClinVar; IAGP from OMIM; 30 more
- COL5A1 (collagen type V alpha 1 chain): IAGP from ClinVar PMID:25326637
- LOC101448202 (uncharacterized LOC101448202): IAGP from ClinVar PMID:25326637
- BICD2 (BICD cargo adaptor 2): IAGP from ClinVar PMID:21208200

Disease: Charcot-Marie-Tooth disease type 4A
A Charcot-Marie-Tooth disease type 4 that has material basis in mutation in the gene encoding ganglioside-induced differentiation-associated protein-1 (GDAP1) on chromosome 8q21.
Identifier: DOID:0110185
Synonyms: Charcot-Marie-Tooth disease, demyelinating, autosomal recessive, type 4A; Charcot-Marie-Tooth disease, demyelinating, type 4A; Charcot-Marie-Tooth neuropathy type 4A; CMT4A
Parent terms: is a Charcot-Marie-Tooth disease type 4; is a autosomal recessive disease
